Gene set: Orofaciodigital syndrome 6
Species: Homo sapiens
Database: Enrichr library Rare Diseases AutoRIF Gene Lists
Set type: genes associated with a disease
Resource: https://amp.pharm.mssm.edu/geneshot/

Genes (17):
ARL13B CDKL1 CDKL2 CDKL3 CEP120 CEP290 COIL CPLANE1 OFD1 RPGRIP1 RPGRIP1L STAR TCTN1 TMEM138 TMEM17 TMEM216 TMEM231
